GO term: tetrahydrofolylpolyglutamate biosynthetic process
Species: Bos taurus
Database: Gene Ontology annotations
Description: The chemical reactions and pathways resulting in the formation of tetrahydrofolylpolyglutamate, a folate derivative comprising tetrahydrofolate attached to a chain of glutamate residues.
Identifier: GO:0046901
Synonyms: tetrahydrofolate polyglutamylation; tetrahydrofolyl-[Glu](n) biosynthesis; tetrahydrofolyl-[Glu](n) biosynthetic process; tetrahydrofolylpolyglutamate anabolism; tetrahydrofolylpolyglutamate biosynthesis; tetrahydrofolylpolyglutamate formation
Parent terms: is a folic acid-containing compound biosynthetic process; is a tetrahydrofolylpolyglutamate metabolic process
Aspect: biological process
Evidence codes: IBA biological aspect of ancestor; IEA electronic annotation

Genes annotated directly (1):
- FPGS (folylpolyglutamate synthase): involved in, IBA; IEA
